1p36 deletion syndrome
Homo sapiens, Orphanet rare diseases and associated genes

A rare chromosomal anomaly characterized by distinctive facial dysmorphic features, hypotonia, developmental delay, intellectual disability, seizures, heart defects, poor/absent speech, and prenatal onset growth deficiency.

Identifier: ORPHA:1606
Parent terms: is a Syndrome associated with dilated cardiomyopathy; is a Partial deletion of the short arm of chromosome 1 syndrome; is a Chromosomal anomaly with epilepsy as a major feature

Associated genes (13):
- CASZ1 (castor zinc finger 1): role in the phenotype, PMID:24454898
- GABRD (gamma-aminobutyric acid type A receptor subunit delta): role in the phenotype, PMID:22766398
- HSPG2 (heparan sulfate proteoglycan 2): role in the phenotype, PMID:26345236
- KCNAB2 (potassium voltage-gated channel subfamily A regulatory beta subunit 2): role in the phenotype, PMID:22766398 PMID:17633087
- LUZP1 (leucine zipper protein 1): role in the phenotype, PMID:26345236
- MMP23B (matrix metallopeptidase 23B): role in the phenotype, PMID:26345236
- PDPN (podoplanin): role in the phenotype, PMID:26345236
- PRDM16 (PR/SET domain 16): role in the phenotype, PMID:23768516
- PRKCZ (protein kinase C zeta): role in the phenotype, PMID:24454898
- RERE (arginine-glutamic acid dipeptide repeats): role in the phenotype, PMID:27087320
- SKI (SKI proto-oncogene): role in the phenotype, PMID:22766398 PMID:12376748
- SPEN (spen family transcriptional repressor): role in the phenotype, PMID:26345236
- UBE4B (ubiquitination factor E4B): role in the phenotype, PMID:24454898
